microRNA set: NONHSAG050574
Species: Homo sapiens
Database: miEAA, NPInter mature

microRNAs (11):
hsa-miR-526b-3p, hsa-miR-542-3p, hsa-miR-200b-5p, hsa-miR-93-3p, hsa-miR-33b-3p, hsa-miR-20b-3p, hsa-miR-33a-3p, hsa-miR-106a-3p, hsa-miR-488-3p, hsa-miR-106b-3p, hsa-miR-519d-3p
